Gene list: glycosaminoglycan metabolic process
Species: Homo sapiens
Database: Harmonizome dataset GO Biological Process Annotations 2023
Description: The chemical reactions and pathways involving glycosaminoglycans, any one of a group of polysaccharides that contain amino sugars. Formerly known as mucopolysaccharides, they include hyaluronic acid and chondroitin, which provide lubrication in joints and form part of the matrix of cartilage. The three-dimensional structure of these molecules enables them to trap water, which forms a gel and gives glycosaminoglycans their elastic properties. (Gene Ontology, GO_0030203)
Link: http://amigo.geneontology.org/amigo/term/GO_0030203
Set type: biological process
Association: gene-biological process associations from curated gene annotations
Measurement: association by literature curation

Genes (29):
B3GALT6, B3GAT3, B4GALT7, CHST9, CLN6, EXT1, EXT2, FUCA1, GALNT5, GCNT2, GNS, GUSB, HAS1, HEXA, HEXB, HS3ST1, HS3ST2, HS3ST3A1, HS3ST3B1, HYAL1, HYAL2, HYAL4, IDS, IDUA, PXYLP1,
SGSH, UGDH, XYLT1, XYLT2
